# Flexion contracture of proximal interphalangeal joint

Organism: Homo sapiens
Source: DisGeNET, all sources
Class: Finding

Score 0.1 to 0.3 (168):
ACTG2, ALX3, RERE, BCR, CDC6, CHRNG, COL6A1, COL6A2, COL6A3, COL11A1, COL11A2, COL12A1, COL17A1, CRKL, DHODH, SLC26A2, DVL1, DVL3, EFNB1, ERCC1, ERCC2, ERCC5, ERCC6, EZH2, FBN1,
FBN2, FKTN, GPC4, FGD1, FGFR3, FGFR2, FOXG1, FLNA, FZD2, GABRD, GJA1, GPC3, H3-3A, HINT1, HOXD13, IDUA, IGHMBP2, ITGB4, L1CAM, LAMA3, LAMB3, LAMC2, LFNG, LIFR, LMNA,
SMAD3, MECP2, MT-ATP6, MUSK, MYBPC1, MYH3, MYOD1, ROR2, NUP88, OCRL, ORC1, ORC4, PAX3, PEX1, PEX6, MAPK1, PSMB8, RAPSN, SHH, SKI, SLC16A2, CDKL5, STXBP1, MAP3K7, TBX3,
TGFBR1, TGFBR2, TNNI2, TNNT3, TPM2, TRPS1, UBA1, SLC35A2, WNT5A, ALX1, GDF5, KDM5C, NAA10, LAGE3, CDC45, CUL4B, KCNAB2, IKBKG, EED, CCN6, CTDP1, NOG, CRLF1, CHST3, ADAMTS3,
GABBR2, ADAMTSL2, MAFB, MED12, ZMPSTE24, EMG1, COG5, DLL3, TBR1, WDR4, SRCAP, POLR3A, NTNG1, SLC35A3, TGDS, SUZ12, KAT6B, CLCF1, ORC6, RTTN, SIN3A, TCTN3, GPKOW, TPRKB, GMNN,
ZDHHC9, MBTPS2, BCOR, TMEM70, FERMT1, OSGEP, NUP133, KLHL7, SMG9, SMARCAD1, NUP107, ERGIC1, ARID1B, TRPV4, PIEZO2, PRDM16, NOD2, XYLT1, NSD1, LMBR1, NXN, PORCN, UPF3B, FAT4, ASXL3,
CDT1, MEGF10, HES7, WDR73, SLC39A13, TP53RK, NLRP3, TWIST2, ANTXR2, CANT1, RIPPLY2, MESP2, CCBE1, ASXL1, NALCN, DOK7, SH3PXD2B, BHLHA9

UMLS: C0409348
